regulation of gastrulation
Rattus norvegicus, Gene Ontology annotations

Any process that modulates the rate or extent of gastrulation. Gastrulation is the complex and coordinated series of cellular movements that occurs at the end of cleavage during embryonic development of most animals.

Identifier: GO:0010470
Parent terms: is a regulation of anatomical structure morphogenesis; is a regulation of embryonic development
Regulates: regulates gastrulation
Child terms with annotated genes: positive regulation of gastrulation (8)
Aspect: biological process
Evidence codes: IEA electronic annotation; ISO sequence orthology; ISS sequence or structural similarity

Genes annotated directly (7):
- Tgif1 (TGFB-induced factor homeobox 1): acts upstream of or within, ISO | involved in, IEA
- Tgif2lx2 (TGFB-induced factor homeobox 2-like, X-linked 2): involved in, IEA
- Tgif2 (TGFB-induced factor homeobox 2): acts upstream of or within, ISO | involved in, IEA
- Nodal (nodal growth differentiation factor): acts upstream of or within, ISO
- Crb2 (crumbs cell polarity complex component 2): involved in, ISO
- Poglut1 (protein O-glucosyltransferase 1): involved in, ISS; ISO
- Hnf4a (hepatocyte nuclear factor 4, alpha): acts upstream of or within, ISO

Further genes annotated to more specific terms (8):
- Foxa2 (forkhead box A2)
- Lhx1 (LIM homeobox 1)
- Osr1 (odd-skipped related transcription factor 1)
- Osr2 (odd-skipped related transcription factor 2)
- Otx2 (orthodenticle homeobox 2)
- Rack1 (receptor for activated C kinase 1)
- Scx (scleraxis bHLH transcription factor)
- Tenm4 (teneurin transmembrane protein 4)
